Organism: Xenopus tropicalis
Source: Alliance of Genome Resources disease annotations
Evidence codes: IEA electronic annotation

Associated genes (1):
- thrb (thyroid hormone receptor, beta): implicated via orthology, IEA based on THRB (Hsa)

Disease: selective pituitary thyroid hormone resistance
A hyperthyroidism characterized by mild to moderate hyperthyroidism, impaired pituitary response to thyroid hormone, elevated levels of thyroid hormone, and association with thyrotoxic features that has material basis in heterozygous mutation in the THRB gene on chromosome 3p24.2.
Identifier: DOID:0111374
Synonyms: familial hyperthyroidism due to inappropriate thyrotropin secretion; pituitary resistance to thyroid hormone; PRTH; selective pituitary resistance to thyroid hormone
Parent terms: is a autosomal dominant disease; is a hyperthyroidism
